Organism: Homo sapiens
Source: GenCC gene-disease validity submissions

Genes (1):
- COG6 (component of oligomeric golgi complex 6): definitive (autosomal recessive, ClinGen) PMID:20605848 PMID:21421995; strong (autosomal recessive, Labcorp Genetics (formerly Invitae)) PMID:20605848 PMID:23430903; supportive (autosomal recessive, Orphanet) PMID:23430903 PMID:26260076

Disease: COG6-congenital disorder of glycosylation
Identifier: MONDO:0013810
